Organism: Aspergillus nidulans FGSC A4
Source: Gene Ontology annotations
Aspect: molecular function
Evidence codes: IEA electronic annotation

Genes annotated directly (1):
- ANIA_03057 (putative prenylcysteine lyase): enables, IEA

Further genes annotated to more specific terms (5):
- ANIA_01510 (ER oxidoreductin)
- ANIA_03027 (flavin-linked sulfhydryl oxidase)
- ANIA_03759 (flavin-linked sulfhydryl oxidase ERV2)
- ANIA_08058 (putative sulfite oxidase)
- ANIA_08449 (putative nitrate reductase)

GO term: oxidoreductase activity, acting on a sulfur group of donors, oxygen as acceptor
Catalysis of an oxidation-reduction (redox) reaction in which a sulfur-containing group acts as a hydrogen or electron donor and reduces oxygen.
Identifier: GO:0016670
Synonyms: oxidoreductase activity, acting on sulphur group of donors, oxygen as acceptor
Parent terms: is a oxidoreductase activity, acting on a sulfur group of donors
Child terms with annotated genes: prenylcysteine oxidase activity (1); sulfite oxidase activity (2); thiol oxidase activity (3)
